Transcription factor: ZNF354A (zinc finger protein 354A)
Species: Homo sapiens
Database: ChEA3 tissue library, lung
Content: genes co-expressed with the factor in samples of this tissue

Co-expressed genes (300):
STAMBP, RPL7L1P12, BCCIP, POC5, BOLA1, TCFL5, NEIL2, RPS23P2, ALG6, PLAC8L1, AC079305.5, PPP2CA, EXOSC9, OTUB2, PORCN, FASTKD2, RWDD4, GSTP1P1, GSS, HAX1, POLR3F, RP11-235E17.5, GAPDHP54, LRIF1, TMOD4,
CDC23, TBCC, BRMS1, RP11-58A17.2, RBM22, ALOXE3, ZNF670, LAMC2, POLR3C, ELMOD2, PARP2, FAF2, ZNF138, TEAD4, COL17A1, DMRT1, PRICKLE1, SDAD1, LAMB3, RP5-1053E7.2, CCT8, NSMAF, RRP1B, AP3S1, PRELID3B,
TRMT61B, TAF5, SNW1, MRGBP, CCDC126, LAMA3, UTP18, HMGN4, MED27, DPM1, ACTL6A, KRTAP10-5, UBLCP1, SRPK1, TRMT6, FUOM, RP11-571F15.2, OR1J1, BUD13, SMIM15, ZNF600, ALKBH8, CENPH, SLBP, PET117,
HDAC3, ABLIM2, WDR53, NPM1, KLHL12, UBE2G1, RP11-259G18.1, TSN, TADA1, GRPEL2, MGME1, SDHB, IL1A, GLO1, RP11-272G22.2, CDC7, DEPDC1B, UPP1, RIMOC1, PREP, OIP5, FAM50B, PSMD13, ERI1, AL109923.1,
ZNF830, TAF7, CEP85, KRT18P32, FERMT1, ACTR5, RNF34, ABITRAM, INTS12, EED, NUP54, MRPL39, C2orf69, PRIM1, DNAJC9, HSPA14, TAF1B, METAP1, UPRT, SF3A3, KARS1, ECSIT, SMC3, MTX2, DHX16,
ZNF572, HSPA9, MCMBP, KATNA1, TMX1, RNF2, DENR, RIOK1, MBLAC2, CYP2R1, EIF2B1, AATF, LRRC40, PRNP, EXOC2, USP1, SMN2, TCERG1, ATG3, ZNF174, HNRNPC, SPDL1, MED10, PSMD12, BNC1,
PPWD1, PABPC1P3, FAM169A, CSNK1G3, SLC35F2, EIF3D, RAD17, MIS12, KARS1P1, SEC14L2, G0S2, RSL24D1P6, RPA2, NUP88, BOD1, COPS3, ETF1, PARL, FAM86C1P, HARS2, RP11-406H23.5, ARTN, GLMN, SFXN1, RELL2,
MMADHC, FAF1, RP11-34P13.16, PLRG1, TARS1, STX18, CCDC43, EEFSEC, PSMC3IP, PPP2R5E, TRMO, FTSJ1, BTF3, METTL4, NPM1P9, ATP6V0E2, RDH14, RSAD1, IPPK, VBP1, EXO5, DDX47, KNSTRN, GEMIN5, HENMT1,
CUTC, PCGF6, TTC1, PSMA3, MTERF3, MIPEP, DUSP12, TTI1, NFYA, NANP, PPIL1, ZBTB33, UTP15, CSE1L, NRBF2, TIMM23, PIGU, NOL10, MRPS35, PEAR1, ZWINT, DNAJA2, COIL, MBD1, UBE2D2,
NOLC1, BORCS8-MEF2B, DNAJC19, PPIL4, GPATCH3, C11orf71, TAF9, YTHDF1, ZNF317, GNRH1, CTU2, RTF2, WDCP, WDHD1, OXCT1, CDK7, MCUB, TRIM39, TTC4, C1QBP, RFC4, FH, ANKMY2, ZNF784, GLE1,
CCDC22, PLEK2, MRPS27, PRDM4, PGM2, ERCC3, YARS2, NKRF, SARS1, ZUP1, HTATSF1, TRMT10C, CEBPZ, RBMX2, CAPZA1, MAD1L1, MSH2, RPS24P7, DEK, TOMM40L, RNF4, XPO4, DXO, SF3B6, HTR7,
HDHD5, FARSA, HPF1, SNRNP27, YWHAQ, EBP, BTBD10, RPSAP9, SAFB, STX10, CDC73, PEX19, ZNF137P, PDF, ZNF92, PWP1, GNPDA1, CCDC112, VTA1, NDUFA3P3, KRI1, GPR87, IDH3B, DNTTIP1, PSMD7
